FENFLURAMINE
Homo sapiens, Probes & Drugs

Targets (17):
- HTR1A (5-hydroxytryptamine receptor 1A): agonist
- HTR2C (5-hydroxytryptamine receptor 2C): agonist; biochemical pActivity 5.79
- SLC18A2 (solute carrier family 18 member A2): biochemical pActivity 5.43
- DRD3 (dopamine receptor D3): biochemical pActivity 5.1
- MAPT (microtubule associated protein tau): biochemical pActivity 6.9
- ADRA1A (adrenoceptor alpha 1A): biochemical pActivity 5.15
- LMNA (lamin A/C): biochemical pActivity 4.7
- HTR7 (5-hydroxytryptamine receptor 7): biochemical pActivity 6.0
- HTR2B (5-hydroxytryptamine receptor 2B): agonist; biochemical pActivity 5.36
- TPH1 (tryptophan hydroxylase 1): inhibitor
- OPRK1 (opioid receptor kappa 1): biochemical pActivity 4.87
- HTR2A (5-hydroxytryptamine receptor 2A): agonist; biochemical pActivity 5.17; cellular pActivity 5.29
- TPH2 (tryptophan hydroxylase 2): inhibitor
- SLC6A4 (solute carrier family 6 member 4): substrate, inhibitor; biochemical pActivity 4.96
- HTR1D (5-hydroxytryptamine receptor 1D): agonist; drug target
- ADRA2C (adrenoceptor alpha 2C): biochemical pActivity 5.03
- SIGMAR1 (sigma receptor chaperone 1): antagonist; drug target
